Organism: Homo sapiens
Source: Harmonizome dataset GO Biological Process Annotations 2015
Set type: biological process

Genes (35):
- ADD1 (adducin 1)
- ADD2 (adducin 2)
- AVIL (advillin)
- CAPG (capping actin protein, gelsolin like)
- CAPZA1 (capping actin protein of muscle Z-line subunit alpha 1)
- CAPZA2 (capping actin protein of muscle Z-line subunit alpha 2)
- CAPZA3 (capping actin protein of muscle Z-line subunit alpha 3)
- CAPZB (capping actin protein of muscle Z-line subunit beta)
- DMTN (dematin actin binding protein)
- EPS8 (EGFR pathway substrate 8, signaling adaptor)
- GSN (gelsolin)
- LIMA1 (LIM domain and actin binding 1)
- LMOD1 (leiomodin 1)
- LMOD2 (leiomodin 2)
- LMOD3 (leiomodin 3)
- PLEKHH2 (pleckstrin homology, MyTH4 and FERM domain containing H2)
- RDX (radixin)
- SCIN (scinderin)
- SHROOM2 (shroom family member 2)
- SPECC1L (sperm antigen with calponin homology and coiled-coil domains 1 like)
- SPTA1 (spectrin alpha, erythrocytic 1)
- SPTAN1 (spectrin alpha, non-erythrocytic 1)
- SPTB (spectrin beta, erythrocytic)
- SPTBN1 (spectrin beta, non-erythrocytic 1)
- SPTBN2 (spectrin beta, non-erythrocytic 2)
- SPTBN4 (spectrin beta, non-erythrocytic 4)
- SPTBN5 (spectrin beta, non-erythrocytic 5)
- TMOD1 (tropomodulin 1)
- TMOD2 (tropomodulin 2)
- TMOD3 (tropomodulin 3)
- TMOD4 (tropomodulin 4)
- TRIOBP (TRIO and F-actin binding protein)
- TWF2 (twinfilin actin binding protein 2)
- VIL1 (villin 1)
- VILL (villin like)

Gene set: negative regulation of actin filament depolymerization
Any process that stops, prevents, or reduces the frequency, rate or extent of actin depolymerization. (Gene Ontology, GO_0030835)
Link: http://amigo.geneontology.org/amigo/term/GO:0030835
